# hypervitaminosis d

Organism: Homo sapiens
Source: Harmonizome dataset DISEASES Text-mining Gene-Disease Association Evidence Scores
Set type: disease
Association: gene-disease associations from automated text-mining of biomedical literature
Measurement: association by text-mining

Genes (33):
- TRPV5 (transient receptor potential cation channel subfamily V member 5)
- KL (klotho)
- FGF23 (fibroblast growth factor 23)
- CYP27B1 (cytochrome P450 family 27 subfamily B member 1)
- TRPV6 (transient receptor potential cation channel subfamily V member 6)
- PTH (parathyroid hormone)
- VDR (vitamin D receptor)
- CYP24A1 (cytochrome P450 family 24 subfamily A member 1)
- STC2 (stanniocalcin 2)
- CALB1 (calbindin 1)
- DCT (dopachrome tautomerase)
- CLCN7 (Cl-/H+ antiporter 7)
- PDLIM1 (PDZ and LIM domain 1)
- STC1 (stanniocalcin 1)
- CUBN (cubilin)
- POLI (DNA polymerase iota)
- CALCA (calcitonin related polypeptide alpha)
- KCNJ10 (potassium inwardly rectifying channel subfamily J member 10)
- ATP11A (ATPase phospholipid transporting 11A)
- SDF4 (stromal cell derived factor 4)
- BGLAP (bone gamma-carboxyglutamate protein)
- PHEX (phosphate regulating endopeptidase X-linked)
- LRP2 (LDL receptor related protein 2)
- PTHLH (parathyroid hormone like hormone)
- SPP1 (secreted phosphoprotein 1)
- MGAM (maltase-glucoamylase)
- ETS1 (ETS proto-oncogene 1, transcription factor)
- CBLIF (cobalamin binding intrinsic factor)
- GJB2 (gap junction protein beta 2)
- AHSG (alpha 2-HS glycoprotein)
- IGF1 (insulin like growth factor 1)
- PPARG (peroxisome proliferator activated receptor gamma)
- DNAH8 (dynein axonemal heavy chain 8)
